# Sideroblastic anemia and mitochondrial myopathy

Organism: Homo sapiens
Source: Enrichr library Rare Diseases AutoRIF ARCHS4 Predictions
Set type: genes associated with a disease
Resource: https://amp.pharm.mssm.edu/geneshot/

Genes (200):
ADRM1, AHCY, AKT1S1, ALDOA, ALYREF, ANAPC2, ANKRD52, AP2M1, AP3D1, ATAD3A, ATXN2L, BAG6, BSG, C1QBP, CAD, CARM1, CBS, CCAR2, CCDC86, CCT3, CCT4, CCT5, CCT6A, CCT7, CDC37,
CHERP, CHTF18, CLCN7, CLUH, CYC1, DAZAP1, DCAF15, DDX11, DDX21, DDX54, DHX37, DKC1, DUS1L, E2F1, EEF2, EIF3B, EIF3C, EIF4G1, EIF4H, EIF5A, ELAC2, ENTR1, ETF1, FASTKD4, FBL,
FBXL19, FEN1, FKBP4, GANAB, GARS1, GATAD2A, GCN1, GPS1, GRWD1, GTF2H4, HCFC1, HDGF, HIRA, HMG20B, HNRNPAB, HNRNPF, HNRNPL, HNRNPM, HSPD1, IFRD2, ILF3, IMPDH2, INCENP, INTS1, IPO4,
IRAK1, ISOC2, KHSRP, KIFC1, KLF16, KPNB1, LARP1, LMNB1, LMNB2, LONP1, LRPPRC, LRRC59, MAZ, MCM2, MCM3, MCM4, MCM5, MCM7, MDH2, MOGS, MRPL12, MRPL37, MRPS34, MYBBP1A, MYBL2,
NACC1, NCAPD2, NCAPG2, NCLN, NDUFV1, NELFB, NME2, NOC2L, NOLC1, NOP14, NOP2, NPM3, NSUN2, NUP188, NUP205, PA2G4, PABPC4, PARP1, PES1, PFAS, PGAM1, PHB1, PHB2, PKMYT1, POLD1,
POLRMT, POM121, PPAN, PPIA, PPM1G, PPP1R14B, PRCC, PRELID1, PRMT1, PRPF19, PRRC2A, PSMD3, PTBP1, PTGES2, PTPA, PYCR1, PYCR2, RANBP1, RANGAP1, RCC1, RCC2, REXO1, RPL12, RPL8, RRS1,
SART1, SENP3, SERBP1, SF3A2, SHMT2, SLC1A5, SLC25A10, SLC3A2, SLC4A2, SMARCD2, SMG5, SMPD4, SNRPA, SNRPB, SRM, SRRT, SSRP1, STIP1, STRN4, STUB1, SUPT5H, TCOF1, TEAD4, TFDP1, THOP1,
TKT, TOMM40, TRAF7, TRAP1, TRIM28, TRMT1, TSR1, TTLL12, TUFM, U2AF2, UBE2M, UBQLN4, UBTF, UPF1, USP5, VARS1, WDR4, WDR5, XAB2, XPOT, YARS1, YBX1, ZMYND19, ZNF598, ZNF768
